# norepinephrine-epinephrine-mediated vasodilation involved in regulation of systemic arterial blood pressure

Organism: Canis lupus familiaris
Source: Gene Ontology annotations
Aspect: biological process
Evidence codes: IBA biological aspect of ancestor; IEA electronic annotation

A process that results in an increase in the diameter of an artery during the norepinephrine-epinephrine response to blood pressure change.

Genes annotated directly (3):
- ADRB1 (adrenoceptor beta 1): involved in, IBA; IEA
- ADRB2 (adrenoceptor beta 2): involved in, IBA; IEA
- ADRB3 (adrenoceptor beta 3): involved in, IBA; IEA

Identifier: GO:0002025
Synonyms: noradrenaline-adrenaline vasodilation involved in regulation of blood pressure; norepinephrine-epinephrine vasodilation during blood pressure regulation; vasodilation by norepinephrine-epinephrine involved in regulation of systemic arterial blood pressure
Parent terms: is a negative regulation of systemic arterial blood pressure; is a vasodilation; part of regulation of systemic arterial blood pressure by norepinephrine-epinephrine
